Transcription factor: FOXK2 (forkhead box K2) (part 3 of 3)
Species: Homo sapiens
Database: UniBind robust binding sites
Method: ChIP-seq peaks with a well-placed motif match, within 1000 bases of a transcription start site; from most of the collection's experiments

Genes with a site, most supported first, continued:
VPS37B SNRNP35 GTF2H3 EIF2B1 ENSG00000249345 AC079949.6 TMEM132D-AS1 ZNF140 PSPC1 CRYL1 IFT88 LOC105370103 EEF1AKMT1 PARP4 CPAP RNF6 AL138966.2 CDK8 GTF3A UBL3 USPL1 ENSG00000288767 RFC3 ALG5 EXOSC8
PROSER1 NHLRC3 ENSG00000230731 ENSG00000277831 GTF2F2 SLC25A30 ENSG00000251015 ESD CAB39L SETDB2 PHF11 KPNA3 AL136301.1 KCNRG ENSG00000176124 ENSG00000275559 ENSG00000276089 RNASEH2B ENSG00000233672 WDFY2 TMEM272 ENSG00000285444 SUGT1 SUGT1-DT LINC00434
TDRD3 CLN5 ENSG00000283208 RBM26 RBM26-AS1 MIR20A MIR18A MIR19A MIR19B1 MIR17 TGDS MIR623 TM9SF2 ENSG00000203441 CFL1P8 ERCC5 IRS2 NAXD-AS1 ATP11A ENSG00000274922 CUL4A TTC5 AL356019.1 CCNB1IP1 PIP4P1
PNP AL355075.3 ENSG00000259060 RNASE4 ENSG00000259171 RNASE6 RNASE1 HNRNPC SALL2 OXA1L OXA1L-DT C14orf93 PSMB5 CDH24 LOC105370705 ENSG00000289968 NGDN AP1G2 JPH4 TM9SF1 ENSG00000288820 GMPR2 NEDD8 NEDD8-MDP1 TINF2
ENSG00000289979 DHRS1 NOP9 NFATC4 G2E3 RPL27P1 AL121852.1 HEATR5A HEATR5A-DT ENSG00000258474 PSMA6 SEC23A SEC23A-AS1 MIA2 MIA2-AS1 PRPF39 PRPF39-DT FKBP3 FANCM POLE2 ENSG00000214900 SOS2 PSMC6 MAPK1IP1L DLGAP5
PCNX4 PCNX4-DT SIX4 TRMT5 SNAPC1 ZBTB25 ZBTB1 FNTB AL355076.2 VTI1B RDH11 RPL21P9 LOC107984709 SUSD6 DCAF4 PSEN1 ENSG00000252839 AC005280.1 DNAL1 PNMA1 MIDEAS PTGR2 ENSG00000258653 ZNF410 COQ6
FAM161B FCF1 AREL1 DLST NEK9 AL049780.2 FOS ENSG00000259687 GPATCH2L AC016526.4 IRF2BPL AC007686.3 SNW1 SLIRP-OT1 GTF2A1 GTF2A1-AS1 ENSG00000258826 HISLA ZC3H14 EFCAB11 ENSG00000259053 ENSG00000275198 CPSF2 NDUFB1 UBR7
GON7 IFI27 IFI27L2 AL356017.1 PAPOLA ENSG00000260806 CCNK SETD3 ENSG00000258982 ENSG00000289049 ENSG00000259088 AL118558.3 ENSG00000289482 ZNF839 ANKRD9 MIR4309 EXOC3L4 ENSG00000259775 TUBGCP5 TJP1 AC022613.2 NOP10 NUTM1 LPCAT4 ZNF770
ANP32AP1 MEIS2 ENSG00000288808 GPR176 GPR176-DT EIF2AK4 SRP14 SRP14-DT RNA5SP392 CCDC32 RMDN3 EXD1 CHP1 OIP5 NUSAP1 NDUFAF1 LTK RPAP1 MGA EPB42 MAP1A SERF2 GOLM2 ENSG00000289277 PATL2
TRIM69 BLOC1S6 ENSG00000260170 DUT DUT-AS1 SHC4 EID1 GABPB1 ENSG00000244879 USP8 TRPM7 LOC128092252 MAPK6 AC090970.1 ENSG00000287500 RSL24D1 CCPG1 PIERCE2 NEDD4 MNS1 RPS13P7 POLR2M AC018904.2 BNIP2 TPM1
ENSG00000259498 CIAO2A PPIB TRIP4 OAZ2 PIF1 PARP16 SNORA24B RNU5B-1 HACD3 MAP2K1 SNAPC5 MIR4512 LINC01169 AAGAB IQCH MAP2K5 MAP2K5-DT RNU6-1 CLN6 ENSG00000260007 U3 GRAMD2A BBS4 HIGD2B
NPTN ISLR STRA6 ENSG00000275527 SCAMP2 MPI PPCDC SIN3A AC105020.6 SNX33 LOC101929408 HMG20A PEAK1 LINGO1 MORF4L1 ZFAND6 RPS17 ENSG00000278013 ENSG00000284803 CPEB1-AS1 FSD2 ENSG00000260608 AC024270.5 TM6SF1 UBE2Q2P1
LINC00933 ENSG00000291028 AC048382.1 ZNF592 RNU6-339P RNU6-796P MRPS11 MRPL46 DET1 AEN MFGE8 ABHD2 AC013565.3 FANCI ZNF710 IQGAP1 AC021422.1 LOC124903590 HDDC3 MIR1469 ENSG00000259275 LINC02251 ENSG00000259424 LINS1 ASB7
SELENOS METTL26 CCNF ATP6V0C ENSG00000259784 PDPK1 SRRM2-AS1 ELOB AC092117.1 SNORA3C ENSG00000289222 ZNF174 ZSCAN32 NAA60 ENSG00000263212 CREBBP LINC01569 VASN ENSG00000275515 AC087190.2 ENSG00000260488 CPPED1 ERCC4 MARF1 MIR484
AC130651.1 TMC5-AS1 GDE1 GPRC5B AC004381.1 LYRM1 DCUN1D3 CRYM UQCRC2 AC092119.2 VWA3A LOC105371129 UBFD1 EARS2 PALB2 DCTN5 ENSG00000262587 LCMT1P1 LCMT1 LCMT1-AS1 ZKSCAN2 ZKSCAN2-DT IL21R MAZ AC009133.4
TMEM219 LOC112694756 ZNF48 SEPTIN1 ZNF747 ZNF785 AC093249.2 FBRS ENSG00000260899 TMEM265 RNF40 CFAP119 CTF1 STX4 PRSS8 FUS AHSP KRABD5 AKTIP RSPRY1 PSME3IP1 POLR2C KATNB1 ENSG00000288753 ENSG00000246898
TK2 CKLF CKLF-CMTM1 TRADD FBXL8 ACD PARD6A PSKH1 ENSG00000261884 ENSG00000289618 SNTB2 VPS4A TERF2 NFAT5 MIR1538 DDX19B ENSG00000260537 IL34 CMTR2 LOC102723786 IST1 ZNRF1 BCAR1 ADAT1 MON1B
LINC01229 MAFTRR MPHOSPH6 ENSG00000261029 OSGIN1 GSE1 MAP1LC3B ENSG00000260498 MVD SNAI3-AS1 GALNS TRAPPC2L CBFA2T3 VPS9D1 TCF25 URAHP MYO1C PRPF8 AC130343.2 ENSG00000262810 ENSG00000279562 SGSM2 TSR1 ENSG00000289388 ARRB2
CXCL16 ENSG00000230201 PFN1 TXNDC17 KIAA0753 LOC122526780 ENSG00000215067 BACC1 ZBTB4 ENSG00000181222 WRAP53 TP53 KDM6B CYB5D1 NAA38 ENSG00000280046 ENSG00000288993 VAMP2 MIR4521 CTC1 COX10 COX10-DT HS3ST3B1 CENPV SNHG29
ENSG00000277108 AC104024.3 NT5M ENSG00000154874 ENSG00000291090 AKAP10 ALDOC SPAG5 ENSG00000227543 NEK8 ERAL1 FAM222B CPD GOSR1 ZNF207 MIR632 TMEM98 CCT6B ZNF830 SLFN12L SLFN14 TAF15 AC015849.2 CCL5 RDM1
LOC101927369 ZNHIT3 PIGW MYO19 MRM1 MLLT6 AC006449.2 MIR4726 CISD3 RPL23 SNORA21 RPL19 FBXL20 AC005288.1 RARA AC019349.1 KLHL11 RNU7-97P NAGLU ENSG00000266929 COASY RPL27 IFI35 RND2 ETV4
ENSG00000267604 ASB16 UBTF RUNDC3A AC003043.1 ITGA2B DBF4B EFTUD2 DNAAF19 KIF18B ENSG00000267334 NMT1 DCAKD HEXIM1 AC142472.1 ARHGAP27 ENSG00000262879 TBKBP1 CDK5RAP3 SNX11 HOXB2 HOXB-AS1 HOXB6 HOXB9 ENSG00000248278
FAM117A KAT7 H1-9P LUC7L3 TOB1-AS1 AC005920.1 AC005920.3 MBTD1 UTP18 SCPEP1 AKAP1 AKAP1-DT MRPS23 VEZF1 ENSG00000280233 RNF43 ENSG00000285897 TRIM37 LOC124904039 SKA2 CLTC AC091271.1 AC005972.3 AC005828.4 KPNA2
PRKAR1A PRO1804 RPL38 SLC16A5 NUP85 TMEM94 SMIM5 RECQL5 SAP30BP WBP2 FBF1 LOC112268198 ENSG00000279572 CANT1 CBX2 CBX4 CEP131 ENSG00000185168 MIR4740 FAAP100 CSNK1D ENSG00000287737 HEXD OGFOD3 TYMS
ENSG00000176912 AP001178.1 ENOSF1 SMCHD1 CBX3P2 LPIN2 ENSG00000177337 DLGAP1-AS6 ZBTB14 ANKRD12 NDUFV2-AS1 AP005432.1 TXNDC2 PSMG2 ESCO1 MIB1 ENSG00000264289 RBBP8 NPC1 RPL23AP77 SS18 ZNF396 AC055840.1 PIK3C3 ARK2N
DYM C18orf54 STARD6 CCDC68 PMAIP1 RELCH PIGN PHLPP1 BCL2 CNDP2 ZNF407 ZNF407-AS1 ZNF236 RBFA TXNL4A AC090360.1 ENSG00000267751 FGF22 RNF126 SBNO2 STK11 NDUFS7 DAZAP1 PLK5 RN7SL477P
OAZ1 ENSG00000273734 TLE6 NCLN ENSG00000280103 SMIM24 ZFR2 DAPK3 EEF2 PIAS4 FSD1 HDGFL2 AC011498.1 ENSG00000290068 TICAM1 KDM4B SAFB2 RPL36 HSD11B1L MICOS13 RFX2 CLPP AC011491.3 GTF2F1 ENSG00000214347
MIR6790 TUBB4A ENSG00000269546 MIR6791 SH2D3A AC022146.2 ENSG00000283108 ZNF426 ZNF426-DT FBXL12 UBL5 P2RY11 ICAM4 ICAM5 ICAM4-AS1 ENSG00000167807 FDX2 ICAM3 CDKN2D ILF3 ILF3-DT TMED1 C19orf38 PLPPR2 CNN1
ENSG00000196826 ENSG00000230310 ZNF564 GET3 PRDX2 THSD8 SYCE2 STX10 IER2 MRI1 RFX1 AC022098.4 PALM3 ADGRE5 TECR DNAJB1 MIR639 ENSG00000270802 NIBAN3 CCDC124 ENSG00000273654 RAB3A ENSG00000288837 SUGP1 MAU2
AC092067.1 ATP13A1 ZNF253 ZNF626 ENSG00000269110 ZNF43 RPSA2 PDCD5 NUDT19 ENSG00000267475 GPATCH1 CEBPG GARRE1 RBM42 SDHAF1 WDR62 THAP8 POLR2I ENSG00000279504 ZNF146 ZNF565 ZNF461 ZNF567 ENSG00000225975 ZNF850
ZNF850-DT ZNF345 ENSG00000291239 ZNF420 AC010632.1 DPF1 PPP1R14A CATSPERG RINL SARS2 MRPS12 LRFN1 SAMD4B AC011445.2 PLEKHG2 TIMM50 DLL3 DYRK1B FBL ZNF546 MAP3K10 PLD3 PRX SERTAD3 SERTAD3-AS1
SNRPA ACTMAP RAB4B ENSG00000171570 ENSG00000237118 AXL B9D2 TMEM91 RABAC1 ZNF574 ENSG00000289115 GSK3A ENSG00000279539 PAFAH1B3 PRR19 ENSG00000213904 PHLDB3 PINLYP ZNF428 CADM4 KCNN4 ZNF221 BCL3 CLPTM1 AC011481.1
PPP1R13L POLR1G FOSB ENSG00000279407 IRF2BP1 IGFL4 LOC93429 CCDC8 CALM3 PPP5D1P AP2S1 TMEM160 ZC3H4 MIR3190 MIR3191 CCDC9 AC008532.1 MEIS3 KPTN ENSG00000268061 NOP53 GRWD1 SACK1E SEC1P CA11
RASIP1 HSD17B14 ALDH16A1 PRRG2 NOSIP PRMT1 TSKS AP2A1 TBC1D17 AKT1S1 C19orf81 ACP4 KLKP1 KLK10 ETFB AC008750.5 C19orf84 ENSG00000268957 ZNF613 ZNF432 AC011468.5 PPP2R1A ZNF480 AC010320.3 ZNF888
ENSG00000269646 ZNF665 PRPF31 TFPT RPS9 AC245052.1 RDH13 EPS8L1 PPP1R12C AC010327.8 ENSG00000267110 DNAAF3 LOC124904795 PTPRH KMT5C AC020922.4 ISOC2 ENSG00000279063 ZNF628 ENSG00000269859 ZNF784 ZNF580 ZNF444 ZSCAN5A-AS1 ENSG00000266907
ZNF583 AURKC ZNF805 ZNF304 AC005261.2 ZNF548 ENSG00000269533 ZNF530 ZNF551 ENSG00000269026 ZNF586 ENSG00000268750 ZNF587B ZSCAN18 ERVK3-1 ZNF584 ENSG00000232098 ZNF324B ZNF446 AC012313.7 UBE2M ENSG00000267858 ENSG00000269032 ENSG00000236008 AC093904.1
LOC105373418 TAF1B ODC1 SNORA80B NBAS DDX1 RAD51AP2 TTC32 ENSG00000271991 WDR35 WDR35-DT ENSG00000223734 AC012065.1 WDCP ITSN2 NCOA1 RAB10 HADHA HADHB SNX17 NRBP1 RNA5SP89 CAPN13 ENSG00000119812 NDUFAF7
CEBPZ PRKD3 PRKD3-DT RMDN2 COX7A2L TTC7A AC073283.2 MSH6 FBXO11 LOC100506235 CIMIP6 PRORSD1P CCDC88A CFAP36 XPO1 ENSG00000288986 SLC1A4 LOC105369167 ENSG00000226819 APLF FBXO48 NFU1 TIMCC AC022201.2 DYSF
INO80B INO80B-WBP1 MOGS AC005041.5 LOXL3 DOK1 HK2 HK2-DT LINC01964 GGCX VAMP5 USP39 C2orf68 ST3GAL5 ENSG00000232504 POLR1A PTCD3 RNU2-63P LOC105374852 EIF2AK3 EIF2AK3-DT RPIA AC103563.2 ZNF514 ZNF2
ENSG00000289685 STARD7 ENSG00000204685 AC021188.1 ACTR1B INPP4A TXNDC9 EIF5B CHST10 CNOT11 IL1R1 IL33R NCK2 AC017002.6 ANAPC1 ZC3H6 TTL ENSG00000226856 TMEM37 CFAP221 ENSG00000288524 IWS1 SFT2D3 WDR33 ZEB2
ENSG00000273537 ENSG00000277444 ENSG00000232606 ENSG00000287115 LOC105373682 ARL6IP6 PRPF40A PKP4-AS1 PSMD14 SCN9A B3GALT1-AS1 FASTKD1 GORASP2 CYBRD1 ENSG00000232788 CDCA7 ATP5MC3 HNRNPA3 AC079305.3 MIR4444-1 MIR6512 AGPS-DT AGPS PDE11A PJVK
FKBP7 UBE2E3 ITPRID2 NCKAP1 DUSP19 NUP35 GULP1 GLS AC005540.1 LINC01825 DNAH7 MOB4 HSPD1 SATB2 SPATS2L KCTD18 BZW1-AS1 NIF3L1 PPIL3 NDUFB3 HYCC2 CFLAR-AS1 NOP58 ENSG00000227946 INO80D
METTL21A PIKFYVE KANSL1L AC006994.2 CPS1 LANCL1 SPAG16 ENSG00000196096 BARD1 ATIC AC122136.1 ENSG00000233143 ZFAND2B ABCB6 ANKZF1 ATG9A SPEG INHA OBSL1 LOC105373888 ACSL3 TRIP12 FBXO36 ITM2C ENSG00000230385
NUCLEOLIN PDE6D ILKAP ASB1 DUSP28 DTYMK ING5 D2HGDH AC114730.1 DEFB129 SOX12 NRSN2 SCRT2 ENSG00000270299 FAM110A AL110114.1 STK35 AL359916.1 SNRPB ENSG00000256566 NOP56 MIR1292 AP5S1 MAVS MIR103A2
MIR103B2 RPS4XP2 ENSG00000252096 TMX4 ENSG00000229766 BFSP1 DSTN CFAP61 CRNKL1 ENSG00000279164 NANP ZNF337-AS1 FOXS1 CDK5RAP1 ENSG00000288878 CBFA2T2 PXMP4 RALY RALY-AS1 ENSG00000231034 EDEM2 ENSG00000235214 UQCC1 GDF5 CEP250
MIR1289-1 CPNE1 RBM12 PHF20 AL035420.1 NORAD EPB41L1 DLGAP4 TTI1 RPRD1B RN7SL237P SNHG11 RALGAPB ENSG00000288843 SRSF6 ENSG00000288000 YWHAB AL008725.1 SYS1 SYS1-DBNDD2 RNU6ATAC38P PLTP ZNF335 TP53RK ENSG00000271784
ENSG00000289895 CSE1L CSE1L-DT STAU1 KCNB1 SPATA2 RNF114 DPM1 MOCS3 ENSG00000231703 ENSG00000235415 MIR4756 PFDN4 ENSG00000228601 RBM38 STX16 SYCP2 ARFGAP1 C21orf91 ENSG00000233236 ATP5PF GABPA LTN1 KRTAP19-1 AP000255.1
SYNJ1 PAXBP1-AS1 ENSG00000249209 ENSG00000234703 DOP1B CBR3-AS1 HLCS HLCS-AS1 DYRK1A AP001437.1 AP001437.2 ETS2 ENSG00000205622 PSMG1 SH3BGR AP001619.1 LINC01671 AP001053.1 ENSG00000288593 TRAPPC10 ENSG00000182912 PICSAR SSR4P1 BX322557.2 SLC19A1
LINC01694 ENSG00000228404 MCM3AP YBEY DIP2A ENSG00000289421 PRMT2 ESS2 MRPL40 UFD1 CDC45 SEPTIN5 SEPT5-GP1BB TBX1 GNB1L RTL10 ENSG00000289960 TANGO2 AC006547.2 AC007731.3 THAP7 THAP7-AS1 P2RX6 ENSG00000284130 YDJC
PPIL2 ENSG00000224086 ENSG00000249333 ENSG00000254308 ENSG00000274381 RSPH14 RAB36 SMARCB1 KIAA1671 ENSG00000226912 Z99774.1 MIATNB ENSG00000275942 ENSG00000276991 PITPNB TTC28-AS1 ENSG00000277460 EMID1 ZMAT5 UQCR10 AC004882.3 PES1 EIF4ENIF1 AL096701.4 DEPDC5
ISX MCM5 AL049747.1 Z95114.4 ENSG00000287236 CDC42EP1 GGA1 POLR2F C22orf23 PICK1 DMC1 CBX6 RPL3 SNORD43 RPS19BP1 SACK1F ENSG00000229999 ACO2 NDUFA6 NDUFA6-DT AL021878.2 LINC01315 BIK TSPO SCUBE1-AS1
SIRAL2 TTC38 ENSG00000232897 TUBGCP6 ENSG00000288871 HDAC10 SETMAR BHLHE40-AS1 EDEM1 AC026202.2 THUMPD3 AC026191.1 TADA3 ARPC4 ARPC4-TTLL3 EMC3 ENSG00000291224 GHRL VGLL4 RAF1 RPL32 LINC00620 ANKRD28 AC090945.1 LINC00690
KAT2B ZNF385D-AS1 MIR4442 CMC1 UBP1 CLASP2 LRRFIP2 ITGA9 DLEC1 OXSR1 SCN5A ENTPD3-AS1 ULK4 TRAK1 HIGD1A ENSG00000280571 ABHD5 ZNF852 EXOSC7 ZDHHC3 LARS2 FYCO1 ENSG00000288717 ENSG00000226933 CCRL2
CCR5AS ENSG00000288718 MYL3 NBEAL2 ENSG00000227398 SCAP MAP4 TREX1 SHISA5 SLC25A20 ARIH2 ARIH2OS NDUFAF3 DALRD3 MIR191 LAMB2 KLHDC8B DAG1 IP6K1 INKA1 MST1R AC105935.1 HYAL3 NAA80 CISH
MAPKAPK3 ABHD14B ACY1 GLYCTK SELENOK ENSG00000289063 ARHGEF3 AC097358.2 RPP14 HTD2 ATXN7 SLC25A26 KBTBD8 AC020655.1 ENSG00000270562 EIF4E3 LINC00870 LINC02050 CHMP2B MIR4795 NSUN3 DHFR2 TOMM70 LNP1 ZBTB11
ZBTB11-AS1 PARP14 ITGB5 SLC41A3 LOC124909425 EFCAB12 PLXND1 LOC124906340 PIK3R4 GSTO3P UBA5 ACAD11 CDV3 ANAPC13 CEP63 ENSG00000288700 AC096992.2 DBR1 CEP70 MRPS22 LOC124906339 ZBTB38 TSC22D2 SERP1 EIF2A
SELENOT LOC101928105 ENSG00000244265 SLC33A1 ENSG00000284952 LOC105374174 TIPARP LINC00886 CCNL1 IFT80 SMC4 MTND4LP10 ENSG00000242178 MYNN GPR160 SKIL ENSG00000289233 ENSG00000286695 RPL22L1 TNIK LOC102724479 FNDC3B TBL1XR1 LINC00501 ZNF639
MFN1 FXR1 AC021055.1 ATP11B ENSG00000240063 SNHG33 ABCC5-AS1 ABCC5 AC131235.3 DVL3 PSMD2 FAM131A POLR2H MAGEF1 LOC107986163 VPS8 EHHADH MIR5588 MAP3K13 TMEM41A TMEM41A-DT TRA2B DNAJB11 TBCCD1 RFC4
AC112907.1 ST6GAL1 BCL6 ENSG00000289331 ENSG00000290021 ENSG00000223812 ENSG00000289385 ATP13A3 ENSG00000233058 TMEM44 ENSG00000229334 LSG1 XXYLT1-AS2 RN7SL36P XXYLT1 SDHAP2 MUC4 RNF168 NAA50P2 ENSG00000232065 RUBCN FYTTD1 DRC9 RPL35A ZNF718
ZNF721 ABCA11P SLC49A3 GAK SLBP NELFA ZFYVE28 ADD1 ENSG00000249673 RGS12 STX18 STX18-AS1 MRFAP1 MRFAP1L2 LINC02482 BLOC1S4 KIAA0232 WDR1 ENSG00000289865 RAB28 BOD1L1 MIR5091 QDPR LOC105374524 DHX15
RBPJ LOC124900179 PGM2 TLR6 TMEM156 WDR19 ENSG00000249207 RFC1 LIAS RPL9 RBM47 SLC30A9 GUF1 SRD5A3 ENSG00000288695 SRD5A3-AS1 EXOC1-AS1 ENSG00000283156 ENSG00000290817 ENAM-AS1 RUFY3 DCK CXCL3 CXCL2 ENSG00000289241
G3BP2 USO1 SDAD1 SEPTIN11 ENSG00000289586 CCNG2 LOC101928893 AC112253.1 PAQR3 ENSG00000249307 FGF5 LIN54 MRPS18C KLHL8 HSD17B11 NUDT9 PPM1K PPM1K-DT PYURF PIGY PIGY-DT HERC3 AC019131.1 METAP1 MIR3684
ADH5 LOC100507053 MTTP TRMT10A H2AZ1 ENSG00000245322 PPP3CA PPP3CA-DT SLC39A8 TBCK AIMP1 LEF1-AS1 RNU6-431P PLA2G12A ENSG00000288913 FAM241A CAMK2D ENSG00000291201 MAD2L1 ENSG00000250938 CCNA2 ANKRD50 INTU NOCT RAB33B
RAB33B-AS1 MGST2 SCOC ENSG00000196951 NOAZFP SMARCA5 ENSG00000245112 LRBA TRIM2 ENSG00000288637 PLRG1 NAF1 DDX60L CBR4 ENSG00000251445 AC116616.1 SPCS3 SPCS3-AS1 ENSG00000289149 ENSG00000251504 TRAPPC11 RWDD4 IRF2 IRF2-DT AC099343.4
CASP3 ENSG00000289139 UFSP2 CFAP96 RNU6-1055P F11-AS1 FRG1 FRG1-DT NDUFS6 UBE2QL1 MTRR FASTKD3 LINC02226 MIR4458HG AC091965.1 LOC100419318 CCT5 ATPSCKMT AC008825.1 ENSG00000259786 ENSG00000270495 FYB1 DAB2 ENSG00000289699 TTC33
ENSG00000286656 TUBAP14 MRPS30 MRPS30-DT LINC02118 MOCS2 MOCS2-DT SETD9 SMIM15 ENSG00000251279 NLN SGTB ENSG00000269961 ERBIN AC093523.1 CCNB1 AC010273.2 CENPH ENSG00000280187 KGD4 MAP1B ENSG00000285804 BTF3 NSA2 GFM2
ANKRD31 CERT1 POLK IQGAP2-AS1 AP3B1 HOMER1 ZFYVE16 ENSG00000289317 ZCCHC9 CKMT2-AS1 AC026726.1 ATG10 RASA1 CCNH LYSMD3 LUCAT1 GLRX CAST ERAP2 LNPEP AC009126.1 ENSG00000251513 RIOK2 AC008883.3 LOC105379109
FBXL17 ENSG00000286503 FER SLC25A46 TSLP REEP5 CCDC112 FEM1C DMXL1 ENSG00000249494 SNX24 LMNB1 LMNB1-DT LYRM7 ACSL6 AC063976.1 SLC22A4 LINC02863 SEPTIN8 C5orf15 VTRNA2-1 Vault-3 SMAD5 SMAD5-AS1 ENSG00000274934
ENSG00000275646 ENSG00000277524 ENSG00000120709 UBE2D2 PSD2-AS1 ANKHD1 ANKHD1-EIF4EBP3 APBB3 SLC35A4 MIR6831 ZMAT2 AC005618.1 DIAPH1 ENSG00000228737 DELE1 RNF14 SPRY4 LINC01844 YIPF5 KCTD16 FBXO38 ENSG00000247199 CSNK1A1 RNU6-588P RPS14
ZNF300 HAVCR2 MED7 RNF145 UBLCP1 ENSG00000288764 NUDCD2 SPDL1 ENSG00000290019 ATP6V0E1 SNORA74B BOD1 CPEB4 CEP192P1 AC139493.2 ENSG00000280139 ZNF346 DBN1 DDX41 B4GALT7 CLK4 RNF130 LINC01962 ENSG00000250222 TRIM7
ENSG00000250900 TRIM41 MIR4638 TRIM52 ENSG00000248275 MYLK4 LOC124906551 BPHL SLC22A23 RPP40 LYRM4-AS1 AL139095.5 SNRNP48 EEF1E1 LOC105374910 ENSG00000265818 SYCP2L ADTRP AL157373.2 AL008729.2 ENSG00000145979 ENSG00000289257 GMPR ATXN1 ENSG00000229931
NUP153 ENSG00000272269 TPMT KDM1B MBOAT1 ENSG00000227803 ENSG00000289981 ALDH5A1 TRIM38 H4C1 H1-2 H2AC6 H1-4 H2BC6 H4C4 ENSG00000216331 H3C4 H3C9P ENSG00000290055 HCG11 ABT1 LINC00240 ENSG00000287966 ZNF184 AL021918.5
H2BC14 H2AC14 OR2B2 ZNF165 AL121944.1 ZKSCAN8 ENSG00000176933 ZSCAN26 ENSG00000276302 ZSCAN23 LINC00533 ENSG00000225173 LINC01623 PPP1R11 TRIM39 HCG18 ENSG00000270604 RPP21 PRR3 GNL1 MRPS18B PPP1R10 NRM FLOT1 ENSG00000272273
HCG20 TCF19 CCHCR1 ENSG00000289375 ABHD16A VARS1 HSPA1A HSPA1L SNORD52 SKIC2 NELFE WHR1 DXO RNF5 MIR6833 MIR219A1 RING1 ENSG00000288751 VPS52 RPS18 ZBTB22 ZBTB9 ENSG00000274259 ITPR3 UQCC2
PACSIN1 SNRPC ENSG00000187762 DEF6 FANCE SRPK1 STK38 SRSF3 ENSG00000287891 MTCH1 RNF8 DNAH8 ENSG00000236355 SAYSD1 ENSG00000237947 TFEB PGC TBCC PEX6 SRF TTBK1 ZNF318 ABCC10 MAD2L1BP ENSG00000231881
SLC29A1 NFKBIE AARS2 SUPT3H TNFRSF21 ENSG00000270761 CRISP3 EFHC1 GCLC AL646090.2 LMBRD1 FAM135A FAM135A-AS1 MTO1 AL391840.3 AL132875.3 TTK PGM3 RWDD2A SYNCRIP ENSG00000271793 ZNF292 LOC124901355 ENSG00000111850 PNRC1
PNRC1-DT UBE2J1 UFL1 ENSG00000233797 ASCC3 ENSG00000260000 LIN28B PREP PDSS2 FOXO3 CD164 AL359711.2 AMD1 TRAF3IP2 GOPC NUS1 ENSG00000289372 FAM184A TBC1D32 RNF217-AS1 TPD52L1 HDDC2 NCOA7 TRMT11 EPB41L2
ENPP3 RPS12 SGK1 BCLAF1 LOC124901408 AL023284.4 ENSG00000220412 ENSG00000226004 REPS1 HECA LINC01625 ENSG00000234147 ENSG00000276680 FBXO30 EPM2A-DT PPIL4 GINM1 FBXO5 AL080276.2 ARID1B SNX9-AS1 SYNJ2 TMEM181 DYNLT1 AMZ2P2
RSPH3 TAGAP-AS1 SOD2 MAP3K4-AS1 MPC1 ENSG00000261420 RNASET2 ENSG00000249141 PHF10 AL354892.1 AL354892.2 PRKAR1B-AS1 AC073957.1 GNA12 AP5Z1 USP42 LOC107986763 NXPH1 ENSG00000283117 COXFA4 AC007029.1 PHF14 TMEM106B ENSG00000271253 SOSTDC1
AC073333.1 ENSG00000280340 LOC101927769 SP4 ENSG00000290069 TRA2A ENSG00000290106 CBX3 HNRNPA2B1 SNX10 SKAP2 TRGV8 TRG-AS1 TRGV7 RALA CDK13 ENSG00000259826 C7orf25 MRPS24 POLD2 OGDH SEC61G SEC61G-DT VOPP1 ZNF713
NIPSNAP2 KCTD7 ENSG00000284461 ENSG00000289015 VPS37D ABHD11 LAT2 CLIP2 ENSG00000287815 RCC1L RHBDD2 ZP3 RSBN1L APTR TMEM243 CFAP69 ENSG00000289836 CLDN12 ENSG00000273299 ANKIB1 KRIT1 ENSG00000285953 ENSG00000289027 CDK6-AS1 CDK6
GNGT1 RNU6-532P SEM1 ASNS LMTK2 SMURF1 ZNF655 ENSG00000272647 CYP3A5 LAMTOR4 ENSG00000288976 GAL3ST4 NYAP1 AC092849.3 GNB2 POP7 SLC12A9 SLC12A9-AS1 PLOD3 ZNHIT1 ORC5 EFCAB10 NAMPT-AS1 PIK3CG DUS4L
COG5 DUS4L-BCAP29 LRRN3 LSMEM1 CAV1 CAPZA2 ST7-AS1 ENSG00000273596 ENSG00000288635 RPL18P4 POT1 ENSG00000224897 SND1 ENSG00000240790 AHCYL2 TMEM209 COPG2 AC234644.2 ENSG00000271414 RPL15P11 CREB3L2 FMC1 FMC1-LUC7L2 KDM7A KDM7A-DT
MKRN1 MRPS33 KEL CUL1 RNY4 RNY1 GHET1 RN7SL521P ENSG00000231397 ZNF777 ATP6V0E2-AS1 LOC728743 ENSG00000289052 ATG9B ABCB8 AGAP3 LINC01003 AC099552.5 RNF32 RNF32-DT LMBR1 DNAJB6 CLN8-AS1 ENSG00000253853 AGPAT5
ENSG00000255144 PCM1 DOK2 REEP4 EGR3 LOC105379327 PPP2R2A DPYSL2 ADRA1A ELP3 LEPROTL1 ENSG00000289334 TTI2 SNORD13 RNF122 AC137579.1 PLPBP BRF2 EIF4EBP1 DDHD2 AC087623.2 AC103724.3 POLB RNU1-124P RNU6-519P
AC013701.2 ATP6V1H RNU6ATAC32P BPNT2 CA8 ENSG00000254119 GGH MTFR1 AC084082.1 SGK3 RDH10-AS1 STAU2 ELOC GDAP1 AC103952.1 PEX2 ENSG00000288756 PKIA MRPS28 AC012533.1 IMPA1 CHMP4C SNX16 LINC02235 RBIS
CA1 RMDN1 CPNE3 DECR1 C8orf88 TRIQK TMEM67 CFAP418 CFAP418-AS1 MTERF3 PTDSS1 MTDH AP002982.2 RPL30 ENSG00000288752 ENSG00000278914 AP003472.2 PABPC1 AC027373.1 YWHAZ ODF1 KLF10 AZIN1 ENSG00000253320 ENSG00000289653
ENSG00000253997 ZFPM2 ENSG00000251003 ENSG00000253582 EBAG9 EBAG9UORF SYBU ENSG00000248050 UTP23 TBC1D31 AC068228.3 KLHL38 RNF139 RNF139-DT LINC00964 LOC105375743 ZNF572 LRATD2 ENSG00000253438 ENSG00000278324 MIR1207 AC100822.1 ZFAT AC083843.2 ENSG00000289405
ENSG00000280326 ENSG00000280035 MINCR MAPK15 PUF60 ENSG00000287222 EXOSC4 AC109322.1 MIR6847 ENSG00000290230 CPSF1 AC233992.3 TMEM276 ZNF251 C8orf33 AL158832.2 CDC37L1 CDC37L1-DT CD274 KDM4C MPDZ AL162386.2 NFIB CCDC171 PLAA
C9orf72 SPINK4 CHMP5 BAG1 NFX1 DCTN3 SYF2P2 RUSC2 LOC101926948 AL133410.2 TMEM8B HINT2 CLTA RNF38 RNU6-677P SHB PIP5K1B ENSG00000288771 TJP2 PTAR1 C9orf40 ENSG00000203321 NMRK1 OSTF1 IDNK
HNRNPK RMI1 ENSG00000288968 CKS2 MIR3153 SECISBP2 ENSG00000289123 ROR2 CENPP NOL8 BICD2 AL360020.1 MIRLET7A1HG RNU6-1160P CDC14B PRXL2C NANS STX17 ENSG00000255145 MSANTD3 ZNF189 MRPL50 ALDOB ENSG00000270982 PGAP4
TMEM38B TMEM245 KIAA1958 ENSG00000230185 CDK5RAP2 GSN AL513122.2 ZBTB6 DENND1A ARPC5L ENSG00000289285 GOLGA1 PPP6C RABEPK HSPA5 HSPA5-DT RN7SL30P ZBTB34 ZNF79 LRSAM1 RPL12 BBLN MIR199B GOLGA2 SWI5
URM1 GLE1 CRAT PTPA UBE2V1P4 ABL1 TTF1 GTF3C5 LOC105376306 GBGT1 ENSG00000285245 MED22 RPL7A SURF4 WDR5 ENSG00000273249 LINC01502 CARD9 ENSG00000289701 PHPT1 ENSG00000288873 FBXW5 C8G ABCA2 TOR4A
MT-TF MT-RNR1 PLCXD1 GTPBP6 PPP2R3B AL732314.6 SLC25A6 PNPLA4 ENSG00000285679 CLCN4 ARHGAP6 TMSB4X MOSPD2 FANCB PIGA PHKA2 ENSG00000286724 SMS CXorf58 APOO EIF2S3 AF241728.1 ENSG00000238123 BCOR USP9X
KRABD4 CDK16 ZNF41 ENSG00000196741 ENSG00000289890 UXT UXT-AS1 AC231533.1 HDAC6 SLC35A2 GRIPAP1 ENSG00000289245 PPP1R3F ENSG00000286181 ENSG00000290184 MAGED1 SMC1A RIBC1 HSD17B10 MAGED2 ALAS2 NBDY MTMR8 LAS1L MIR223HG
MIR223 IL2RG ENSG00000285171 MED12 FTX ENSG00000277922 ATRX PGK1 ATP7A ENSG00000248503 BRWD3 LOC124905202 APOOL BTK ARMCX3 SLC25A53 FAM199X TEX13A DNAAF6 NUP62CL ACSL4 ENSG00000289365 RTL9 FCF1P4 WDR44
LONRF3 SLC25A5 SLC25A5-AS1 SEPTIN6 UPF3B RNF113A NDUFA1 MEMO1P4 ZDHHC9 BCORL1 ENSG00000225046 IGSF1 LOC124905218 STK26 LINC02243 SMIM10 RTL8A ENSG00000228372 CT55 ZNF449 ZNF75D HTATSF1 ARHGEF6 ENSG00000225400 AL683813.1
RBMX IDS EOLA1 ENSG00000241489 EOLA1-DT TMEM185A HMGB3 NSDHL CETN2 ZNF185 PNCK BCAP31 ENSG00000232725 IDH3G SSR4 NAA10 RPL10 AC245140.2 GAB3 BRCC3 MTCP1
